# negative regulation of vasculature development (GO:1901343)

Organism: Danio rerio
Source: FishEnrichr library GO Biological Process GeneRIF Predicted zscore
Set type: genes predicted for the term from their co-expression with genes already linked to it

Genes (88):
actn2b, acvrl1, ahr2, aqp1a.1, aqp8a.1, bmp10, cav1, ccdc80, cd164, cdh5, cisha, creb3l2, crip2, cxcl11.1, dll4, dusp6, dysf, egfl7, ehd1b, eng, epas1b, erg, esama, etsrp, f10,
flt4, fosl2, gab2, gadd45aa, gadd45ab, gas6, gata5, hbaa1, heg1, hey2, hlx1, hspb7, hspg2, id3, ifi30a, igf2b, igfbp1a, igfbp6b, il4r.1, il6st, jdp2b, kank3, kdr, kdrl, klf6a,
ltbp3, mcamb, mical2a, mmp25b, msna, msrb3, myo18ab, myo1cb, nfkb1, nme2b.1, notch1b, nppa, optn, pak2a, plod1a, ponzr1, rhoua, rnf207b, rock2a, snx5, socs3a, sox18, sox7, spi1b, spry4,
stab2, tgfb2, tgfb3, tie1, tlr5b, tmem88a, tnfrsf1a, tnnt2a, tpm4a, trpv4, vclb, wasb, wt1b
